arginine metabolic process
Xenopus tropicalis, Gene Ontology annotations

The chemical reactions and pathways involving arginine, 2-amino-5-(carbamimidamido)pentanoic acid.

Identifier: GO:0006525
Synonyms: arginine metabolism
Parent terms: is a amino acid metabolic process; is a carboxylic acid metabolic process
Child terms with annotated genes: L-arginine biosynthetic process (5); L-arginine catabolic process (1)
Aspect: biological process
Evidence codes: IBA biological aspect of ancestor; IEA electronic annotation

Genes annotated directly (3):
- arg1 (arginase 1): acts upstream of or within, IEA
- ddah1 (dimethylarginine dimethylaminohydrolase 1): involved in, IBA
- arg2 (arginase 2): acts upstream of or within, IEA

Further genes annotated to more specific terms (6):
- asl (argininosuccinate lyase)
- stag1 (STAG1 cohesin complex component)
- otc (ornithine transcarbamylase)
- oat (ornithine aminotransferase)
- nags (N-acetylglutamate synthase)
- ass1 (argininosuccinate synthase 1)
